Cataract, Central Saccular, With Sutural Opacities
Homo sapiens, DisGeNET, all sources

UMLS: C1854021
Class: Disease or Syndrome

Score 0.3 or more (6):
- CRYBA1 (crystallin beta A1)
- CRYBB2 (crystallin beta B2)
- CRYGS (crystallin gamma S)
- GJA8 (gap junction protein alpha 8)
- MIP (major intrinsic protein of lens fiber)
- BFSP2 (beaded filament structural protein 2)
